Organism: Bos taurus
Source: Gene Ontology annotations
Aspect: molecular function
Evidence codes: IEA electronic annotation

Genes annotated directly (1):
- ZBTB4 (zinc finger and BTB domain containing 4): enables, IEA

GO term: methyl-CpNpG binding
Binding to a methylated cytosine/unspecified/guanine trinucleotide.
Identifier: GO:0010428
Parent terms: is a nucleotide binding
